Enterocolitis
Homo sapiens, DisGeNET, all sources

UMLS: C0014356
Class: Disease or Syndrome

Score 0.3 or more (2):
NLRC4, IL10

Score 0.1 to 0.3 (8):
- KLKB1 (kallikrein B1)
- IL1A (interleukin 1 alpha)
- IL1B (interleukin 1 beta)
- IL10RA (interleukin 10 receptor subunit alpha)
- IL10RB (interleukin 10 receptor subunit beta)
- RET (ret proto-oncogene)
- STAT1 (signal transducer and activator of transcription 1)
- OPLAH (5-oxoprolinase, ATP-hydrolysing)

Score below 0.1, mostly text-mined (30):
- STX2 (syntaxin 2)
- TTC7A (tetratricopeptide repeat domain 7A)
- NOD2 (nucleotide binding oligomerization domain containing 2)
- ALOX5 (arachidonate 5-lipoxygenase)
- ATF4 (activating transcription factor 4)
- CCK (cholecystokinin)
- CDX1 (caudal type homeobox 1)
- CDX2 (caudal type homeobox 2)
- CSF3 (colony stimulating factor 3)
- CTLA4 (cytotoxic T-lymphocyte associated protein 4)
- EDNRB (endothelin receptor type B)
- HLA-DOA (major histocompatibility complex, class II, DO alpha)
- HLA-DRB1 (major histocompatibility complex, class II, DR beta 1)
- ICAM1 (intercellular adhesion molecule 1)
- IGF1 (insulin like growth factor 1)
- CXCL8 (C-X-C motif chemokine ligand 8)
- IL17A (interleukin 17A)
- IL18 (interleukin 18)
- ITGB2 (integrin subunit beta 2)
- MEFV (MEFV innate immunity regulator, pyrin)
- SERPINA4 (serpin family A member 4)
- SLC22A4 (solute carrier family 22 member 4)
- SPI1 (Spi-1 proto-oncogene)
- TGFB1 (transforming growth factor beta 1)
- VEGFA (vascular endothelial growth factor A)
- RACK1 (receptor for activated C kinase 1)
- SMUG1 (single-strand-selective monofunctional uracil-DNA glycosylase 1)
- ACAD8 (acyl-CoA dehydrogenase family member 8)
- RBM45 (RNA binding motif protein 45)
- SPINK6 (serine peptidase inhibitor Kazal type 6)
